Disease: combined oxidative phosphorylation deficiency 38
Species: Homo sapiens
Database: Alliance of Genome Resources disease annotations
Description: A combined oxidative phosphorylation deficiency that has material basis in homozygous or compound heterozygous mutation in the MRPS14 gene on chromosome 1q25.1.
Identifier: DOID:0111466
Synonyms: COXPD38; MRPS14-related condition
Parent terms: is a autosomal recessive disease; is a combined oxidative phosphorylation deficiency
Evidence codes: IAGP association of genotype and phenotype

Associated genes (1):
- MRPS14 (mitochondrial ribosomal protein S14): implicated, IAGP
